Gene set: PMC10215262__F1
Species: Homo sapiens
Database: Harmonizome dataset PFOCR Pathway Figure Associations 2024
Description: Canonical Wnt pathway (Pathway Figure Optical Character Recognition, )
Study: PMC10215262
Link: https://pfocr.wikipathways.org/figures/PMC10215262__F1.html
Set type: pathway
Association: protein-pathway associations extracted from figures in published literature
Measurement: association by literature curation

Genes (10):
- APC (APC regulator of Wnt signaling pathway)
- BCL9 (BCL9 transcription coactivator)
- CDC42 (cell division cycle 42)
- CTNNB1 (catenin beta 1)
- JUN (Jun proto-oncogene, AP-1 transcription factor subunit)
- LRP5 (LDL receptor related protein 5)
- LRP6 (LDL receptor related protein 6)
- RHOA (ras homolog family member A)
- ROR1 (ROR family WNT receptor 1)
- ROR2 (ROR family WNT receptor 2)
